hematopoietic stem cell differentiation
Xenopus tropicalis, Gene Ontology annotations

The process in which a relatively unspecialized cell acquires specialized features of a hematopoietic stem cell. A stem cell is a cell that retains the ability to divide and proliferate throughout life to provide progenitor cells that can differentiate into specialized cells.

Identifier: GO:0060218
Synonyms: haematopoietic stem cell differentiation; haemopoietic stem cell differentiation; hemopoietic stem cell differentiation
Parent terms: is a hematopoietic progenitor cell differentiation; is a stem cell differentiation
Aspect: biological process
Evidence codes: ISS sequence or structural similarity

Genes annotated directly (1):
- batf (basic leucine zipper transcription factor, ATF-like): acts upstream of or within, ISS
